PMC9530161-41419 2022 5296 MOESM2 ESM.xlsx-Tab6 KDM5C-KD-up genes-Table 6 Up Regulated Genes In KDM5C-KD KDM5C-KD1 Control Overlap KDM5C-KD2 Control
Homo sapiens, Enrichr library Rummagene signatures

Study: PMC9530161
Set type: gene sets mined from supplementary tables of open-access papers
Resource: https://rummagene.com/

Labelled up (458):
ABHD17A, ABI3BP, ACOT1, ACOT2, ACOT4, ADAMTSL1, ADAP2, AIF1L, ALDH1A3, ALDH1L1, ALDH3B1, ALS2CL, ANK2, ANKFN1, ANO2, ANO9, ANTKMT, APLN, APLP1, APOC1, APOLD1, AREG, ARHGAP27, ARHGEF25, ARHGEF5,
ARSG, ATP1A3, ATP6V1E2, ATP9A, ATRNL1, B4GALNT1, B4GALNT4, BICC1, BIK, BMPER, BOLA1, BRCA1, C1QL1, C1RL, C2, CAMSAP3, CASP1, CATSPER1, CATSPERZ, CC2D2A, CCBE1, CCDC122, CCDC148, CCDC190, CCDC85B,
CCL28, CDC42EP5, CDH24, CDH4, CDK18, CEACAM1, CEACAM21, CEACAM3, CEACAM4, CEACAM5, CEACAM6, CEACAM7, CELSR1, CERS4, CHMP4C, CITED4, CLBA1, CLDN1, CLDN23, CLDN3, CLIC3, CLTA, COMTD1, COPZ2, COX6B2,
CRABP2, CSPG4, CSPG5, CT55, CTSC, CTU1, CTXN1, CYP11A1, CYP24A1, CYRIA, DAW1, DBH, DDO, DENND4C, DLK2, DLX4, DMD, DMKN, DNAJC30, DOCK10, DPH6, DPP4, DUS3L, DUSP8, EEF2KMT,
EFCAB10, EMX1, EPCAM, EPOP, EREG, ERFE, ESRP2, EVI2A, EVI2B, EXOSC6, EXPH5, EYA4, FAM117A, FAM234B, FAM241B, FAM81A, FAM86B1, FAM86B2, FBXL13, FBXO6, FCMR, FGF1, FHIP1A, FRMPD4, FST,
FTH1, FTL, FUCA2, FXN, GABPB2, GDPD5, GJA1, GJB3, GLIPR2, GMFG, GNG7, GPCPD1, GPNMB, GPR135, GPX7, GRB7, GRTP1, GSTO2, GYPC, H2AX, H3C13, H3C14, H3C15, HAGHL, HAUS6,
HBE1, HCLS1, HES6, HES7, HEYL, HIP1, HKDC1, HMGB2, HOXB9, HOXD3, HS3ST3B1, HSPB1, ID3, IER3, IER5L, IFT22, IGFBPL1, IGSF3, IKBKG, IL18, IL24, IL6R, IL7R, IQCH, IRF5,
IRS2, IRX1, IRX3, ITGA7, ITGBL1, JAK3, JDP2, JHY, JPH1, KBTBD11, KITLG, KLC3, KRABD5, KREMEN2, KRT81, L3HYPDH, LAGE3, LAMB1, LETM2, LMTK3, LPAR2, LPAR5, LPL, LRP3, LRRC61,
LSR, LY6K, MAGEA1, MAGEA10, MAGEA11, MAGEA12, MAGEA2, MAGEA2B, MAGEA3, MAGEA4, MAGEA6, MAGEA8, MAGEA9, MAGEA9B, MAGEC2, MAN1C1, MAP6, MAPK12, MAPK15, MAPRE3, MARVELD1, MATN2, MCRIP2, MDK, MEIS3,
MEIS3P1, MEIS3P2, MELK, MESP1, MEST, METTL26, MEX3D, MGAT5B, MIF, MISP, MLH3, MMP15, MMP24, MOXD1, MPHOSPH6, MPP2, MRPS34, MT1X, MT2A, MUC1, MX1, MX2, MYBL2, MYLK, MYO1D,
MYPN, MYSM1, NABP1, NDRG4, NEURL1B, NFATC1, NHLRC1, NINJ2, NLRP2, NLRP7, NPB, NPR1, NPTXR, NRARP, NRIP1, NUP210, NXF3, NXPH4, OR51B4, OSBP2, OSGIN1, P3H3, PANX2, PCDH7, PCOLCE2,
PDE2A, PDE4DIP, PDE9A, PEG10, PEX11G, PHLDA3, PIERCE1, PIGZ, PIH1D2, PIK3IP1, PIP5KL1, PKIG, PKMYT1, PKP3, PLCG2, PLEKHG4, PLIN2, PNMA8A, POGLUT3, POLR2J, POLR2J2, POLR2J3, PON2, PON3, PPL,
PPP1R1C, PPP1R3G, PRR22, PSG1, PSG3, PSG4, PSG6, PSG7, PSG8, PSG9, PTGFRN, PTGS1, PTPN6, PTPRB, PTPRR, RAB36, RAD50, RASA4, RASA4B, RASD2, RASEF, RASGRF1, RBM47, RDM1, RECK,
REX1BD, RFLNB, RFX2, RGS5, RGS7, RHEBL1, RHOD, RNF126, RNF43, RPGRIP1L, RPL13, RPP25, RPS2, RRAGA, RTN4R, RTN4RL2, S100A2, SACK1H, SCARA3, SDF2L1, SDR42E1, SEL1L3, SEMA3E, SEMA5A, SERPING1,
SH2B2, SHANK3, SIRPA, SLAMF7, SLC27A2, SLC30A5, SLC33A2, SLC39A3, SLC39A4, SLC7A11, SLFN11, SLFN13, SNAPC1, SNN, SNRNP70, SNX10, SORCS2, SP110, SPOCD1, SPOCK1, SRRM3, SSX1, SSX2, SSX2B, SSX3,
SSX4, SSX4B, SSX5, SSX6P, SSX7, SSX8P, SSX9P, ST14, ST6GAL1, ST6GALNAC5, STK11, STK33, STOM, STRIP2, STX11, STX3, STYK1, STYXL1, SULT1C2, SYNGR3, TCF7, TGFBI, TGFBR3L, THRB, TJP2,
TLNRD1, TMC8, TMEM121, TMEM139, TMEM144, TMEM238, TNFRSF18, TNFSF18, TOX, TPGS1, TPM1, TRIM61, TRIP6, TSC22D2, TSPAN2, TSPAN33, TSPOAP1, TSPYL5, TTC39A, UBA5, UBE2S, UCN, UCP2, UFSP1, ULK2,
UNKL, UQCC1, VASN, VAV1, VDR, VGF, VPS35L, WDR72, XYLB, YDJC, YJEFN3, ZBTB38, ZBTB46, ZFP41, ZFPM1, ZG16B, ZNF107, ZNF208, ZNF267, ZNF428, ZNF503, ZNF579, ZNF580, ZNF7, ZNF729,
ZNF771, ZNF865, ZNF880, ZNF91, ZNF99, ZNRF2, ZP3, ZSCAN21
